Organism: Mus musculus
Source: Rat Genome Database disease ontology annotations
Evidence codes: IAGP association of genotype and phenotype; ISO sequence orthology

Genes annotated directly (1):
- Ldb3 (LIM domain binding 3): IAGP from MouseDO; ISO from CTD; ISO from OMIM; 1 more

Disease: dilated cardiomyopathy 1C
A dilated cardiomyopathy that has material basis in mutation in the LDB3 gene on chromosome 10q23.2.
Identifier: DOID:0110423
Synonyms: CMD1C; CMDC1; dilated cardiomyopathy 1C with or without left ventricular noncompaction
Parent terms: is a autosomal dominant disease; is a dilated cardiomyopathy
